Congenital heart block
Homo sapiens, DisGeNET, all sources

UMLS: C0149530
Class: Disease or Syndrome; Congenital Abnormality

Score 0.1 to 0.3 (1):
TRIM21

Score below 0.1, mostly text-mined (19):
CALR RO60 SSB ERV3-1 HTR4 SIGLEC1 SNRNP70 TGFB1 CUX1 HLA-DQA1 HLA-DRB1 IFNA1 IFNA13 PLG SPTAN1 TNF ARFGEF1 RBM45 ARID2
